Monosporozyma servazzii: curated Gene Ontology annotations
Source: UniProt-GOA
Evidence codes: ISS sequence or structural similarity

mitochondrial inner membrane (cellular component, GO:0005743)
- COB (Cytochrome b): located in, ISS

nucleus (cellular component, GO:0005634)
- CSE4 (Histone H3-like centromeric protein CSE4): located in, ISS
